amyotrophic lateral sclerosis type 9
Danio rerio, Alliance of Genome Resources disease annotations

An amyotrophic lateral sclerosis that has material basis in mutation in the ANG gene on chromosome 14.

Identifier: DOID:0060200
Synonyms: ALS9; amyotrophic lateral sclerosis 9
Parent terms: is a amyotrophic lateral sclerosis
Evidence codes: IEA electronic annotation

Associated genes (4):
- rnasel2 (ribonuclease like 2): implicated via orthology, IEA based on ANG (Hsa)
- rnasel3 (ribonuclease like 3): implicated via orthology, IEA based on ANG (Hsa)
- tardbpa (TAR DNA binding protein a): implicated via orthology, IEA based on TARDBP (Hsa)
- tardbpb (TAR DNA binding protein b): implicated via orthology, IEA based on TARDBP (Hsa)
